distal arthrogryposis
Xenopus laevis, Alliance of Genome Resources disease annotations

A muscle tissue disease characterized by congenital joint contractures of hand and feet.

Identifier: DOID:0050646
Synonyms: distal arthrogryposis multiplex congenita
Parent terms: is a arthrogryposis multiplex congenita; is a muscle tissue disease
Child terms with annotated genes: distal arthrogryposis type 5D (2); congenital contractural arachnodactyly (2); distal arthrogryposis type 1 (6); distal arthrogryposis type 7 (1); Freeman-Sheldon syndrome (2); distal arthrogryposis type 3 (2); distal arthrogryposis type 5 (2); Schaaf-Yang syndrome (2); Distal Arthrogryposis Type 2 (8)
Evidence codes: IEA electronic annotation

Associated genes (8):
- adamts15.L (ADAM metallopeptidase with thrombospondin type 1 motif 15 L homeolog): implicated via orthology, IEA based on ADAMTS15 (Hsa)
- adamts15.S (ADAM metallopeptidase with thrombospondin type 1 motif 15 S homeolog): implicated via orthology, IEA based on ADAMTS15 (Hsa)
- met.L (MET proto-oncogene, receptor tyrosine kinase L homeolog): implicated via orthology, IEA based on MET (Hsa)
- met.S (MET proto-oncogene, receptor tyrosine kinase S homeolog): implicated via orthology, IEA based on MET (Hsa)
- piezo2.L (piezo-type mechanosensitive ion channel component 2 L homeolog): implicated via orthology, IEA based on PIEZO2 (Hsa)
- piezo2.S (piezo-type mechanosensitive ion channel component 2 S homeolog): implicated via orthology, IEA based on PIEZO2 (Hsa)
- tpm2.L (tropomyosin 2 L homeolog): implicated via orthology, IEA based on TPM2 (Hsa)
- tpm2.S (tropomyosin 2 S homeolog): implicated via orthology, IEA based on TPM2 (Hsa)

Further genes annotated to more specific terms (17):
- mybpc1.L (myosin binding protein C1 L homeolog)
- ecel1.S (endothelin converting enzyme-like 1 S homeolog)
- cyfip1.L (cytoplasmic FMR1 interacting protein 1 L homeolog)
- myh3.S (myosin, heavy chain 3, skeletal muscle, embryonic S homeolog)
- myh3.L (myosin, heavy chain 3, skeletal muscle, embryonic L homeolog)
- tnni2.L (troponin I2, fast skeletal type L homeolog)
- mybpc1.S (myosin binding protein C1 S homeolog)
- cyfip1.S (cytoplasmic FMR1 interacting protein 1 S homeolog)
- tnni2.S (troponin I2, fast skeletal type S homeolog)
- fbn2.L (fibrillin 2 (congenital contractural arachnodactyly) L homeolog)
- ecel1.L (endothelin converting enzyme-like 1 L homeolog)
- tnnt3.L (troponin T3, fast skeletal type L homeolog)
- myl11.S (myosin light chain 11 S homeolog)
- myl11.L (myosin light chain 11 L homeolog)
- fbn2.S (fibrillin 2 (congenital contractural arachnodactyly) S homeolog)
- tnnt3.S (troponin T3, fast skeletal type S homeolog)
- myh8.L (myosin, heavy chain 8, skeletal muscle, perinatal L homeolog)
